# Human adenovirus Chiba_E086/2012 pIVa2 (gene: pIVa2)

Organism: Homo sapiens
Source: Enrichr library Virus-Host PPI P-HIPSTer 2020
Set type: human proteins that interact, or are predicted to interact, with a virus or viral protein
Resource: http://phipster.org/

Genes (51):
ABCA1 ABCA10 ABCA13 ABCA3 ABCA5 ABCA6 ABCA7 ABCA8 ABCA9 ABCB1 ABCB11 ABCB4 ABCB8 ABCC1 ABCC10 ABCC11 ABCC12 ABCC3 ABCC5 ABCC6 ABCC8 ABCC9 ABCE1 ABCF2 ABCF3
ABCG1 ABCG4 ABCG5 ABCG8 ATM BRCA1 CDK2 CFTR CSNK2A1 ESR1 EZR FN1 GRB2 GSK3B RAD23B SRC STAT1 STAT3 SUMO2 TAP1 TAP2 TERF2 TK1 UBC UBD
VCP
